# reflex

Organism: Mus musculus
Source: Gene Ontology annotations
Aspect: biological process
Evidence codes: IMP mutant phenotype

An automatic response to a stimulus beginning with a nerve impulse from a receptor and ending with the action of an effector such as a gland or a muscle. Signaling never reaches a level of consciousness.

Genes annotated directly (2):
- Satb1 (special AT-rich sequence binding protein 1): acts upstream of or within, IMP PMID:10716941
- Scn11a (sodium channel, voltage-gated, type XI, alpha): involved in, IMP PMID:17363266

Further genes annotated to more specific terms (31):
- Adra1a (adrenergic receptor, alpha 1a)
- Afg3l2 (AFG3-like AAA ATPase 2)
- Aldh1a3 (aldehyde dehydrogenase family 1, subfamily A3)
- Ascl1 (achaete-scute family bHLH transcription factor 1)
- Auts2 (autism susceptibility candidate 2)
- Cacna1a (calcium channel, voltage-dependent, P/Q type, alpha 1A subunit)
- Cacng2 (calcium channel, voltage-dependent, gamma subunit 2)
- Drd3 (dopamine receptor D3)
- Foxp2 (forkhead box P2)
- Gabrb3 (GABRB3, gamma-aminobutyric acid type A receptor subunit beta 3)
- Gja1 (gap junction protein, alpha 1)
- Glra1 (glycine receptor, alpha 1 subunit)
- Glrb (glycine receptor, beta subunit)
- Hpn (hepsin)
- Kcnma1 (potassium large conductance calcium-activated channel, subfamily M, alpha member 1)
- Mrgprx1 (MAS-related GPR, member X1)
- Nmb (neuromedin B)
- Nmbr (neuromedin B receptor)
- Npnt (nephronectin)
- Npsr1 (neuropeptide S receptor 1)
- Nr4a3 (nuclear receptor subfamily 4, group A, member 3)
- Oxtr (oxytocin receptor)
- Pcdh15 (protocadherin 15)
- Pmp22 (peripheral myelin protein 22)
- Shank1 (SH3 and multiple ankyrin repeat domains 1)
- Slc1a1 (solute carrier family 1 (neuronal/epithelial high affinity glutamate transporter, system Xag), member 1)
- Slitrk6 (SLIT and NTRK-like family, member 6)
- Tmc1 (transmembrane channel-like gene family 1)
- Tmc2 (transmembrane channel-like gene family 2)
- Usp46 (ubiquitin specific peptidase 46)
- Zpld1 (zona pellucida like domain containing 1)

Identifier: GO:0060004
Parent terms: is a response to external stimulus
Child terms with annotated genes: musculoskeletal movement, spinal reflex action (3); vestibular reflex (6); righting reflex (12); eye blink reflex (2); milk ejection reflex (2); pilomotor reflex (3); sneeze reflex (3)
